# polyspermy

Organism: Mus musculus
Source: Mouse Genome Informatics, Mammalian Phenotype annotations of single-gene genotypes

increased incidence of fertilized oocytes fused with two or more sperm due to reduced ability or inability to prevent fertilization by multiple sperm during the egg activation process; normally only a single sperm fuses with the egg plasma membrane and injects its nucleus and other organelles into the egg cytoplasm; if more than one sperm fuses, multipolar or extra mitotic spindles are formed, resulting in faulty segregation of chromosomes during cell division; nondiploid cells are produced, and development usually stops

Genes whose perturbation gives this phenotype (3):
- Patl2 (protein associated with topoisomerase II homolog 2 (yeast)): Patl2<tm1b(EUCOMM)Hmgu>/Patl2<tm1b(EUCOMM)Hmgu> PMID:29661911
- Adam24 (ADAM metallopeptidase domain 24): Adam24<tm1Pmkf>/Adam24<tm1Pmkf> PMID:19670298
- Plcz1 (phospholipase C, zeta 1): Plcz1<em1Jparr>/Plcz1<em1Jparr> PMID:28694258; Plcz1<em2Jparr>/Plcz1<em2Jparr> PMID:28694258

Identifier: MP:0031014
Synonyms: polyspermic fertilization
Parent terms: is a abnormal egg activation
